Gene set: MP_ABNORMAL_LOWER_INCISOR_MORPHOLOGY
Species: Mus musculus
Database: MSigDB 2026.2.Mm, Mammalian Phenotype Ontology
Description: any structural anomaly of the lower set of long teeth that are the most anterior and prominent in the jaw
Exact source: MP:0030136

Members (27):
- Amelx (amelogenin, X-linked)
- Ascl5 (achaete-scute family bHLH transcription factor 5)
- Bmp7 (bone morphogenetic protein 7)
- Dlx5 (distal-less homeobox 5)
- E330023G01Rik (RIKEN cDNA E330023G01 gene)
- Enam (enamelin)
- Foxn3 (forkhead box N3)
- Gata3 (GATA binding protein 3)
- Gja1 (gap junction protein, alpha 1)
- Grem2 (gremlin 2, DAN family BMP antagonist)
- Irx1 (Iroquois homeobox 1)
- Lmna (lamin A)
- Lrp6 (low density lipoprotein receptor-related protein 6)
- Ltbp1 (latent transforming growth factor beta binding protein 1)
- Mast4 (microtubule associated serine/threonine kinase family member 4)
- Mmp14 (matrix metallopeptidase 14 (membrane-inserted))
- Nectin1 (nectin cell adhesion molecule 1)
- Nectin3 (nectin cell adhesion molecule 3)
- Nfic (nuclear factor I/C)
- Npr2 (natriuretic peptide receptor 2)
- Osr2 (odd-skipped related 2)
- Ostm1 (osteopetrosis associated transmembrane protein 1)
- Pax9 (paired box 9)
- Prickle1 (prickle planar cell polarity protein 1)
- Tnn (tenascin N)
- Wwp2 (WW domain containing E3 ubiquitin protein ligase 2)
- Zmpste24 (zinc metallopeptidase, STE24)
